shigellosis
Mus musculus, Rat Genome Database disease ontology annotations

A primary bacterial infectious disease that results in infection located in epithelium of colon, has material basis in Shigella boydii, has material basis in Shigella dysenteriae, has material basis in Shigella flexneri, or has material basis in Shigella sonnei, which produce toxins that can attack the lining of the large intestine, causing swelling, ulcers on the intestinal wall, and bloody diarrhea. The bacteria are transmitted by ingestion of food and water contaminated with feces.

Identifier: DOID:12385
Synonyms: bacillary dysentery; Dysentery, Shigella dysenteriae type 1; Shiga bacillus Dysentery; Shigella boydii dysenteries; Shigella boydii Dysentery; Shigella boydii infectious disease
Parent terms: is a primary bacterial infectious disease; is a dysentery; is a colonic disease; is a Enterobacteriaceae Infections
Evidence codes: IDA direct assay; IEP expression pattern

Genes annotated directly (5):
- Egf (epidermal growth factor): treatment, IDA PMID:30615126
- Ido1 (indoleamine 2,3-dioxygenase 1): treatment, IDA PMID:30615126
- Il10 (interleukin 10): treatment, IEP PMID:30615126
- Il12b (interleukin 12b): treatment, IEP PMID:30615126
- Il1b (interleukin 1 beta): treatment, IEP PMID:30615126
